Organism: Rattus norvegicus
Source: Alliance of Genome Resources disease annotations
Evidence codes: IMP mutant phenotype

Associated genes (1):
- F8 (coagulation factor VIII): implicated, IMP (F8<em1Mcwi>) PMID:31899798; IMP PMID:31899798; IMP PMID:27060449; 2 more

Disease: hemarthrosis
Bleeding into the joints. It may arise from trauma or spontaneously in patients with hemophilia.
Identifier: DOID:801
Synonyms: Hemarthroses
Parent terms: is a arthropathy; is a Hemorrhage
